Organism: Homo sapiens
Source: Harmonizome dataset COSMIC Cell Line Gene CNV Profiles
Set type: cell line
Association: gene-cell line associations by copy number variation of gene across cell lines
Measurement: copy number variation by microarray

High copy number (91):
- RHOD (ras homolog family member D)
- TCIRG1 (T cell immune regulator 1, ATPase H+ transporting V0 subunit a3)
- NDUFS8 (NADH:ubiquinone oxidoreductase core subunit S8)
- ALDH3B1 (aldehyde dehydrogenase 3 family member B1)
- MIR4691 (microRNA 4691)
- CD44 (CD44 molecule (IN blood group))
- UNC93B1 (unc-93B1 regulator of TLR signaling)
- C11orf24 (chromosome 11 open reading frame 24)
- ALDH3B2 (aldehyde dehydrogenase 3 family member B2)
- CHKA (choline kinase alpha)
- KDM2A (lysine demethylase 2A)
- KMT5B (lysine methyltransferase 5B)
- NUDT8 (nudix hydrolase 8)
- DOC2GP (double C2 domain gamma, pseudogene)
- ACY3 (aminoacylase 3)
- TBX10 (T-box transcription factor 10)
- NDUFV1 (NADH:ubiquinone oxidoreductase core subunit V1)
- LRP5 (LDL receptor related protein 5)
- GSTP1 (glutathione S-transferase pi 1)
- NDUFV1-DT (NDUFV1 divergent transcript)
- GAL (galanin and GMAP prepropeptide)
- TESMIN (testis expressed metallothionein like protein)
- CPT1A (carnitine palmitoyltransferase 1A)
- MRPL21 (mitochondrial ribosomal protein L21)
- IGHMBP2 (immunoglobulin mu DNA binding protein 2)
- MRGPRD (MAS related GPR family member D)
- MRGPRF (MAS related GPR family member F)
- TPCN2 (two pore segment channel 2)
- MIR548K (microRNA 548k)
- FADD (Fas associated via death domain)
- PPFIA1 (PPFI scaffold protein A1)
- MYEOV (myeloma overexpressed)
- ANO1 (anoctamin 1)
- CTTN (cortactin)
- FGF3 (fibroblast growth factor 3)
- FGF4 (fibroblast growth factor 4)
- FGF19 (fibroblast growth factor 19)
- CCND1 (cyclin D1)
- LTO1 (LTO1 maturation factor of ABCE1)
- MPPED2 (metallophosphoesterase domain containing 2)
- DCDC1 (doublecortin domain containing 1)
- ELP4 (elongator acetyltransferase complex subunit 4)
- IMMP1L (inner mitochondrial membrane peptidase subunit 1)
- PAX6 (paired box 6)
- DNAJC24 (DnaJ heat shock protein family (Hsp40) member C24)
- PAX6-AS1 (PAX6 antisense RNA 1)
- RCN1 (reticulocalbin 1)
- UNC5D (unc-5 netrin receptor D)
- CHRNB3 (cholinergic receptor nicotinic beta 3 subunit)
- IDO2 (indoleamine 2,3-dioxygenase 2)
- IDO1 (indoleamine 2,3-dioxygenase 1)
- CHRNA6 (cholinergic receptor nicotinic alpha 6 subunit)
- TCIM (transcriptional and immune response regulator)
- PLEKHA2 (pleckstrin homology domain containing A2)
- THAP1 (THAP domain containing 1)
- RNF170 (ring finger protein 170)
- MIR4469 (microRNA 4469)
- HTRA4 (HtrA serine peptidase 4)
- TM2D2 (TM2 domain containing 2)
- HOOK3 (hook microtubule tethering protein 3)
- FNTA (farnesyltransferase, CAAX box, subunit alpha)
- POTEA (POTE ankyrin domain family member A (gene/pseudogene))
- HGSNAT (heparan-alpha-glucosaminide N-acetyltransferase)
- ADAM2 (ADAM metallopeptidase domain 2)
- ADAM9 (ADAM metallopeptidase domain 9)
- FAM86C2P (family with sequence similarity 86 member C2, pseudogene)
- ADAM32 (ADAM metallopeptidase domain 32)
- RNF5P1 (ring finger protein 5 pseudogene 1)
- TACC1 (transforming acidic coiled-coil containing protein 1)
- LOC100130964 (ADAM metallopeptidase domain 3A-like)
- LINC03042 (long independently transcribed non-coding RNA 3042)
- LSM1 (LSM1 homolog, mRNA degradation associated)
- STAR (steroidogenic acute regulatory protein)
- BAG4 (BAG cochaperone 4)
- ADAM18 (ADAM metallopeptidase domain 18)
- FGFR1 (fibroblast growth factor receptor 1)
- PPP6R3 (protein phosphatase 6 regulatory subunit 3)
- ASH2L (ASH2 like, histone lysine methyltransferase complex subunit)
- PLPP5 (phospholipid phosphatase 5)
- EIF4EBP1 (eukaryotic translation initiation factor 4E binding protein 1)
- NSD3 (nuclear receptor binding SET domain protein 3)
- LETM2 (leucine zipper and EF-hand containing transmembrane protein 2)
- BRF2 (BRF2 general transcription factor IIIB subunit)
- LOC728024
- PLPBP (pyridoxal phosphate binding protein)
- ERLIN2 (ER lipid raft associated 2)
- DDHD2 (DDHD domain containing 2)
- RAB11FIP1 (RAB11 family interacting protein 1)
- ADGRA2 (adhesion G protein-coupled receptor A2)
- ADRB3 (adrenoceptor beta 3)
- GOT1L1 (glutamic-oxaloacetic transaminase 1 like 1)

Gene list: DMS-114
